microRNA set: regulation of protein kinase B signaling (GO:0051896)
Species: Mus musculus
Database: miEAA, GO Annotations mature

microRNAs (1):
mmu-miR-21a-5p
